Organism: Homo sapiens
Source: ChEA3 tissue library, ovary
Content: genes co-expressed with the factor in samples of this tissue

Co-expressed genes (300):
SF3A2, SIRT6, ABHD17A, DYNC2I2, CSNK1G2, ATAD3A, RNF126, SAC3D1, BSG, ATP5F1D, CDT1, FANCA, DOHH, PAXX, RCCD1, PGP, PKMYT1, PITX1, PDF, DAZAP1, RECQL4, NPDC1, HR, PNPLA2, RABL6,
CD320, MZT2B, NCLN, MTA1, WDR18, HMG20B, SGTA, TROAP, PIEZO1, IFRD2, MBD3, MYDGF, POLR2E, HPCAL1, MAP2K2, CCDC85B, PUSL1, AKT1S1, TSR3, PFN1, H2AX, NT5C, SCAND1, SMIM45, ADM5,
MFSD12, RPS15, LRRC45, SSNA1, PRTN3, ENDOG, ANTKMT, CLTB, FLYWCH2, FAM229A, FHOD1, ZNF787, TMEM259, MSH5-SAPCD1, THOP1, MACROD1, MRPL12, UBALD1, LMF2, G6PC3, POLD1, RP11-573D15.1, CTU1, NUDC, FSTL3,
LRFN4, MYBL2, CEP131, KLF16, MRPS34, E2F1, PPP1R35, RALY, LSM7, PAQR4, CLPP, C1orf159, SRM, TP53I13, SLC2A4RG, TIMM13, MRPL4, ANKRD9, KIFC3, AURKAIP1, NICOL1, LMNB2, OXCT2, DPP7, HAGHL,
PPAN, MPG, STUB1, ZNHIT2, NAA10, ZMYND19, GFER, TUFM, CDK11B, RPUSD3, B3GAT3, HCN2, SIGMAR1, RPS19BP1, PRR7, TAF6L, SH3GL1, ASPHD1, NOC4L, MRPL23, ARHGEF18, XRCC3, DOT1L, DAPK3, BASP1,
GPX4, PTBP1, TMEM89, MLLT1, CTB-50L17.10, MEX3D, TEDC1, MAD2L2, RUVBL2, SAPCD2, ORAI1, TRAF2, WDR54, ARHGDIA, DPM2, NOC2L, ADRM1, GADD45GIP1, REEP4, CISD3, ARL6IP4, COMTD1, NFKBIL1, RP11-274B21.3, SLC25A10,
FBXW5, HSPBP1, CCDC124, NDOR1, CKB, SLC16A3, TMUB1, SLX9, GAS2L1, DDX54, DNLZ, TAF10, TSPAN4, TEDC2, ADAT3, EIF5A, RAB1B, METTL26, PPDPFL, REXO1, C1QL1, FAM50A, TRIR, TMEM161A, C11orf86,
TRABD, WRAP53, SEMA3B, CTD-2021A8.3, DUS1L, PDXP, PKN3, PLK1, MCAT, TCOF1, NPRL3, SNAI1P1, C19orf25, HES4, SLC25A39, SNRNP70, TMEM115, MCM5, AMH, TRAP1, CENPO, STX10, SLC22A14, SNAPC2, LMNA,
ATP6V0C, WNT6, HTRA2, IMPDH1, GINS2, MTFP1, PIN1, GMPPA, CDCA5, STRA13, INO80E, POLD2, SLC39A3, SNRPA, CLUH, NDUFS6, CTDNEP1, NRM, SLX1A, TK1, EGFL7, ESPL1, GRWD1, LRRC26, CDA,
KIF18B, VKORC1, CTD-2139B15.1, TUBG1, PHF19, TRAIP, CBARP, ACOT7, POLR3H, SPINDOC, YDJC, NT5M, TUSC2, NAA80, RAC3, CDCA4, MAP7D1, FOXF2, NUDT8, AGPAT2, PPM1G, AP3D1, RRP1, CAMK2N2, ARFGAP1,
PDLIM7, CPLX1, TRMU, TOMM40, INAFM1, TMEM238, FDX2, DVL1, POLR2L, TKT, GAMT, RGS19, PODXL2, ZC3H18, HNRNPM, TWIST2, KIF26A, RILP, RNF166, HGS, CDC45, MAZ, MMP17, ZNF598, C1orf122,
TIMM44, RABAC1, RPS6KA4, C19orf73, TMEM109, MRPS2, PXN, NCS1, FAM174C, CFD, CLMB, FEN1, TGFBR3L, HROB, HNRNPAB, TMEM160, UBE2S, ZNF668, CA9, SNRNP25, INCENP, BBLN, NLE1, MRPS24, SH3GLB2

Transcription factor: MXD3 (MAX dimerization protein 3)
